Set: PMC3637641-1465-9921-14-38-S4.xlsx-CLARKE NASAL DOWN-REG-Unnamed 1
Species: Homo sapiens
Database: Enrichr library Rummagene signatures
Study: PMC3637641
Set type: gene sets mined from supplementary tables of open-access papers
Resource: https://rummagene.com/

Labelled down (442):
ABCC6, ACAT1, ACSBG1, ADCY10, ADGB, AGPAT4, AGR3, AGTRAP, AK7, AK8, AKNA, ALDH1L1, ALDH3B1, AMDHD2, AMFR, ANKRD37, ANKUB1, AP2B1, APCDD1, APOBEC4, APOD, ARL6, ARMC2, ARMC3, ATP5IF1,
ATP6AP1, ATP6V0A4, B3GAT3, B3GNT5, B9D1, BAG2, BAIAP3, BANF1, BASP1, BBOF1, BBOX1, BBS4, BCAS3, BICC1, BNIP3, BPIFA1, BSCL2, BTBD3, C1QTNF5, CAB39, CABCOCO1, CABYR, CAP2, CARS1, CBY1,
CCAR2, CCDC170, CCDC78, CCL15, CCL23, CCN2, CCNA1, CD164L2, CD19, CD24, CD80, CDHR3, CDHR4, CDK20, CDKL2, CEL, CEP97, CERKL, CES1, CES1P1, CETN2, CFAP157, CFAP161, CFAP20, CFAP206,
CFAP263, CFAP298, CFAP43, CFAP45, CFAP47, CFAP57, CFAP91, CFAP95, CHCHD10, CHCHD6, CHST5, CHST6, CHST9, CKB, CLDN16, CLDN23, CLDN3, CLDN8, CLGN, CLMN, CLXN, CNTN3, COL28A1, COQ4, CORT,
COX7A1, CPNE2, CRIP1, CRIP2, CRISP2, CTSD, CUEDC1, CYP24A1, CYP2S1, CYP4B1, CYP4F11, CYP4F12, CYP4F2, DCDC2, DCDC2B, DCLK1, DDX54, DEFB124, DEGS2, DGCR6, DGCR6L, DISP2, DLEC1, DMKN, DMRT1,
DNAAF11, DNAAF4, DNAAF6, DNAH10, DNAH3, DNAH5, DNAH6, DNAH7, DNAH9, DNAI1, DNAI2, DNAI7, DNAJB13, DNAL4, DNALI1, DNER, DNPH1, DRC11, DUSP14, DYNC2H1, DYNLRB1, DYNLRB2, DYNLT4, DZIP1, ECM2,
ECRG4, ECT2L, EFHC1, EFHC2, EIF1AX, EIF1AY, EML1, ENKUR, ENO2, ENO4, ENPP5, EP300, EPB41L3, EPDR1, EPHX1, ERBB4, ERI3, EYA2, FABP6, FAIM, FAM13C, FANK1, FAXDC2, FBXL8, FBXO15,
FBXW9, FDXR, FHL1, FILIP1, FKBP6, FOXJ1, FOXN3, FTO, GALM, GIPC2, GLRB, GNA14, GNB2, GON7, GPC4, GPR162, GPX3, GRIN3B, GSDMD, GSTA1, GSTA2, GSTA3, GSTA5, GSTM1, GSTM2,
GSTM5, GSTT1, GTPBP6, H1-10, H4C1, H4C11, H4C12, H4C13, H4C14, H4C15, H4C16, H4C2, H4C3, H4C4, H4C5, H4C6, H4C8, H4C9, HAGHL, HDGF, HGD, HLA-DQA1, HLA-DQA2, HLA-DRB1, HLA-DRB3,
HLA-DRB4, HLA-DRB5, HOMER2, HOXB2, HSP90AB1, HSP90AB3P, HSPBP1, HYDIN, IDNK, IFT172, IFT27, IFT57, IFT88, IGFBP2, IL12A, IL5RA, IL7, INHBB, IPO4, KATNB1, KCTD11, KIAA1549, KIF24, KIF6, KLHL13,
KLHL6, KNDC1, LAMB2, LCA5, LCA5L, LDLRAD1, LPAR3, LRRC10B, LRRC46, LRRC73, MACROD1, MAK, MAOB, MAP1A, MAP6, MB, MCAT, MEP1A, MFRP, MICOS13, MIF, MIPOL1, MKX, MLF1, MMP10,
MNS1, MORN2, MORN5, MS4A8, MSH3, MSH5, MYCT1, MYLK, NAT14, NCALD, NEK1, NEK11, NELL2, NLRP1, NME5, NME7, NRSN2, NUCB2, NUDT14, OSBPL6, P4HTM, PACRG, PCDH19, PCSK5, PCYT2,
PEX6, PHGDH, PHYHD1, PIERCE1, PITPNM1, PKIG, PLA2G10, PLAAT1, PLCH1, PLD3, PLTP, POR, POU2AF1, PPIL6, PPOX, PPP1R15A, PPP1R16A, PPP1R36, PPP1R42, PRDX5, PRMT8, PROS1, PRSS12, PRUNE2, PRXL2C,
PSENEN, PTGFR, PTGR2, PTPRN2, PTRH1, PYCR3, PZP, RABL2A, RABL2B, RAMP1, RARRES2, RBM24, RBP1, RCAN3, REC8, REEP1, REM1, REPS1, RFX2, RFX3, RHBDD2, RHCE, RHD, RHOF, RIBC2,
RIPOR2, ROPN1L, RPGR, RPS4X, RSPH14, RSPH3, RSPH4A, RSPH9, RUVBL1, RYR1, RYR3, SAA1, SAA2, SAA4, SCGB1A1, SCGB2A1, SCGB2A2, SCGB3A1, SDK1, SEC14L3, SF3B4, SH3RF3, SHANK2, SIGIRR, SLC13A3,
SLC16A4, SLC16A5, SLC22A4, SLC25A1, SLC67A1, SLC75A1, SMPD2, SNRNP25, SNTN, SPA17, SPACA9, SPAG6, SPAG8, SPATA4, SPEF1, SPON2, SPSB2, SRGAP3, ST6GALNAC2, STARD9, STOML3, STOX1, STX2, TAGLN3, TCP11,
TEKT1, TEKT2, THOP1, TIMP4, TLE5, TM7SF2, TMC3, TMC4, TMEM138, TMEM213, TMEM232, TMEM37, TOMM34, TPPP3, TPRA1, TRAPPC1, TRIM55, TRIP13, TSNAXIP1, TTC12, TTC16, TTC29, TTC7B, TUB, TUSC3,
UBE2M, UBXN10, UBXN11, UCP2, USP51, USP9Y, VARS2, VCAN, VSTM2L, WDR13, WIF1, WNT4, WNT5B, ZC2HC1C, ZMYND10, ZMYND12, ZNHIT2
